Organism: Mus musculus
Source: miEAA, miRPathDB GO Biological process mature

microRNAs (4):
- mmu-miR-1839-5p
- mmu-miR-196a-5p
- mmu-miR-196b-5p
- mmu-miR-331-5p

microRNA set: response to sterol depletion
